GATA6 binding targets
Arabidopsis thaliana, Plant Cistrome DAP-seq (O'Malley et al. 2016)

Family: C2C2gata
Product: GATA transcription factor 6
GEO sample: GSM1925218
Assay: DAP-seq on native, methylated leaf genomic DNA
Peaks: 442
Target rule: peak summit from 1,000 bp upstream to 200 bp downstream of the gene start

Genes with a peak near their start (126):
AT5G14050, AT1G60070, GONST4, AT1G50000, SCPL43, MIR859, AT2G30550, AT2G10450, AT2G01023, SQS1, AT3G22470, AT1G80360, AT5G10340, AT5G17960, AT1G79100, AT5G54400, RLP7, MIR774a, SHD, AT2G26680, MIR822, AT3G08790, AT1G76640, AT1G47885, AT4G26920,
AT1G09640, U2.2, AT1G51400, GASA4, AOC4, VAMP724, AT3G14780, MIR773a, OCP3, RABA6b, AT5G64010, AT4G12640, AT2G01021, AT2G39960, TUA3, ORC1B, MSRB7, SETH2, ATX1, AT3G07870, AT1G21327, AT2G01010, AT4G09190, RCE1, AT5G35160,
AT1G14549, AT3G25719, AT5G16060, FACE2, BZIP53, AT3G03140, AT3G18779, AT5G35926, AT2G14255, AT1G14550, PR5, AT3G26550, AT4G29490, SPPL4, AT4G18030, AT5G20885, AT3G62422, GTE7, AT3G59980, TUA2, AT3G25720, IAA8, SEC61 BETA, AT1G53190, AT2G21480,
AT3G05220, CM3, AT4G03090, AT2G35640, AT3G61340, AT5G35740, MSRB9, BIP1, AT3G41979, AT3G62285, TUA6, AT4G12650, AT3G62280, AtkdsA1, SMT3, GRF3, AT1G27540, AT5G42405, AT1G02965, AT5G49540, AT1G69470, AT4G12930, AT4G12940, AT1G57700, AT3G49601,
FZR3, AT1G32220, MYB118, MAPR4, AT3G44428, AT2G01100, XPL1, NPX1, RMI1, AT2G37240, XXT4, TOPII, REM1, CSI1, AT3G17998, DRL1, AT1G14430, AT3G47130, AAE7, I-2, AT2G30680, AT3G58860, AT5G59450, AT2G01020, AT1G14210,
AT59
